Organism: Mus musculus
Source: Gene Ontology annotations
Aspect: biological process
Evidence codes: IDA direct assay; IEA electronic annotation; IMP mutant phenotype; ISO sequence orthology; ISS sequence or structural similarity

Genes annotated directly (11):
- Nt5m (5',3'-nucleotidase, mitochondrial): involved in, ISS; IEA; ISO
- Urah (urate (5-hydroxyiso-) hydrolase): involved in, IDA PMID:16462750
- Hprt1 (hypoxanthine phosphoribosyltransferase 1): involved in, ISS; IEA; ISO
- Urad (ureidoimidazoline (2-oxo-4-hydroxy-4-carboxy-5) decarboxylase): involved in, IDA PMID:16462750
- Uox (urate oxidase): involved in, IDA PMID:16462750
- Gmpr2 (guanosine monophosphate reductase 2): acts upstream of or within, ISO PMID:12669231
- Nt5c2 (5'-nucleotidase, cytosolic II): involved in, IDA PMID:5560407
- Nt5c (5',3'-nucleotidase, cytosolic): involved in, IDA PMID:10681516
- Xdh (xanthine dehydrogenase): involved in, IDA PMID:30936145; IDA PMID:8226898
- Gda (guanine deaminase): involved in, IDA PMID:8064675
- Pnp (purine-nucleoside phosphorylase): involved in, IMP PMID:11783524

GO term: GMP catabolic process
The chemical reactions and pathways resulting in the breakdown of GMP, guanosine monophosphate.
Identifier: GO:0046038
Synonyms: GMP breakdown; GMP catabolism; GMP degradation
Parent terms: is a purine ribonucleotide catabolic process; is a purine ribonucleoside monophosphate catabolic process; is a GMP metabolic process
